Compound: BAY-678
Species: Homo sapiens
Database: Probes & Drugs

Targets (5):
- ADRB1 (adrenoceptor beta 1): biochemical pActivity 5.26
- CYP2C9 (cytochrome P450 family 2 subfamily C member 9): biochemical pActivity 4.92
- ELANE (elastase, neutrophil expressed): inhibitor; biochemical pActivity 7.76
- HRH3 (histamine receptor H3): biochemical pActivity 5.51
- HTR1A (5-hydroxytryptamine receptor 1A): biochemical pActivity 5.3
